Organism: Homo sapiens
Source: ChEA3 tissue library, prostate
Content: genes co-expressed with the factor in samples of this tissue

Co-expressed genes (300):
ZNF814, ZMAT1, TTC3, NKTR, ZNF606, AC074141.3, KDM5D, TNRC6C, NPIPB5, PNISR, TSHZ2, ZNF586, CCT4P2, ZNF875, RP11-124L9.2, ZNF587B, FAM120B, LONP2, ZNF224, NCOR1, ZNF417, ZNF841, BAZ2B, ARID1B, ZNF587,
SLC25A27, AHI1, NPIPA1, ANKRD36, ZNF577, TXLNGY, ENOSF1, ZNF552, CRMP1, NAIP, POLR2J3, DDX17, ZNF83, SHPRH, LPP, SORBS2, ZNF767P, ZNF559-ZNF177, ZNF528, TNRC6B, TNRC6A, ZNF33A, GTF2IRD2B, BPTF, PTPN18,
AP000347.2, TTLL3, RGPD6, NPIPB4, RBM5, LRRC37A2, SIRAL2, CDRT4, ATRX, HERC2P9, PFN1P2, OGG1, BOD1L1, WDR27, LRRC37A3, AC006116.20, CARINH, PCGF3, ZNF493, NOTCH2NLA, TTC14, ZBTB20, SPDYE16, GCC2, RUNX1T1,
MECP2, RP11-1023L17.1, SON, CPNE4, ZNF274, CBFA2T2, RP11-274B21.1, BRD10, GPRASP1, MPDZ, PARD3B, MLYCD, GK5, ADD1, LRCH3, KCNMB1, GARNL3, SETBP1, ANKRD12, ARL17B, NFIB, RP11-1264N5.1, N4BP2L2, FARP1, CFLAR,
MEIS1, PHC3, ALG13, CFAP44, ESR1, CATSPER2, ABCA5, ELMO2, ZNF418, ZNF776, ZNF432, CHD9, KMT2E, TVP23C, UTRN, PRSS48, TRIM56, ZKSCAN1, TAB3, ZNF10, TAS2R30, ECHDC2, GOLGB1, CFAP70, ZNF350,
SLC22A5, HMBOX1, ICA1L, PCLO, MYO9A, ATXN2, NBPF19, GTF2IRD2, SECISBP2, ALMS1, MAGI1, ARMCX4, ZNF562, TRIM38, RP11-188C12.2, ZNF91, PTGR3, APOL4, LDLRAD4, ZNF280D, ATXN1, USP34, WFDC1, KANSL3, PHF12,
CC2D2A, MAPK10, JAM2, DMD, SYNJ2BP, PLA2R1, ZKSCAN8, BLTP1, GUSBP2, GPM6B, CLIP3, ZNF334, ZNF292, REV3L, MPV17L, SBF2, ZNF532, NPHP3, SPDYE1, GOLGA4, LRP2BP, AAK1, CLK3, SETD5, MRTFB,
TPM1, MTRFR, PHYKPL, MAVS, NSUN5P1, ZNF462, KMT2C, SPDYE5, CSPG4P12, AC009060.1, EVL, INO80D, KANSL1, FAM111A, AC092881.1, TET2, XAF1, PPP1R13B, SLC23A2, NME9, MFSD1P1, CTD-2553L13.7, BCLAF3, GSTM2, CHD6,
FAM193A, ZNF782, EPC1, ZFP14, ZNF333, RBPMS, NFAT5, SETD2, THADA, SMG6, PPP1R12A, PIAS2, RIC3, RALGPS1, ZNF621, POGZ, UBAP1L, ZNF549, SMG1, ZNF275, PAPPA, ERVK3-1, VN1R1, AC073333.1, HNRNPH1P1,
ATXN3, ZNF704, DPY19L3, L3MBTL1, STAG3, OGT, TACC1, ZNF37BP, BCAS3, ZNF780B, SMARCA2, MCF2L, MTMR10, TIGD1, CCDC125, ADGRV1, MBD5, GOLGA8N, SMG1P1, RPL32P3, ZNF445, ZNF233, ZNF667, ADCY4, AKR1B15,
CEP95, SMAD2, ARL17A, RBM4B, UPF3A, SLC27A1, ERV3-1, SOBP, LUC7L2, TCF4, RP11-33B1.1, RP11-848G14.5, RAB2B, ARHGEF38, GABBR1, AFF1, HLA-DQA1, ZNF808, ERVW-1, ATF7IP, CALD1, SUGP2, ZNF790, CA5B, UACA,
PCMTD1, MDM4, AFDN, PBX1, GRK3, PCSK7, HGSNAT, RSF1, ATAT1, WDFY3, DMTF1, ZNF33B, ZNF235, FNBP1, KMT2A, ZNF439, LRRN3, SPDYE15, USF3, ZNF264, TP53BP1, ITGA1, RP11-347C12.1, AL136097.1, CEP68

Transcription factor: ZNF671 (zinc finger protein 671)
